# negative regulation of translation

Organism: Homo sapiens
Source: Gene Ontology annotations
Aspect: biological process
Evidence codes: EXP inferred from experiment; IBA biological aspect of ancestor; IDA direct assay; IEA electronic annotation; IMP mutant phenotype; ISS sequence or structural similarity; NAS non-traceable author statement; TAS traceable author statement

Any process that stops, prevents, or reduces the frequency, rate or extent of the chemical reactions and pathways resulting in the formation of proteins by the translation of mRNA or circRNA.

Genes annotated directly (64):
- BTG2 (BTG anti-proliferation factor 2): involved in, IDA PMID:23236473
- CALR (calreticulin): involved in, TAS PMID:12242300; IDA (has input CDKN1A) PMID:14726956
- CAPRIN1 (cell cycle associated protein 1): involved in, IDA PMID:31439799; IDA PMID:34074792; ISS
- CNOT1 (CCR4-NOT transcription complex subunit 1): involved in, IDA PMID:24736845; IEA
- CPEB3 (cytoplasmic polyadenylation element binding protein 3): involved in, IDA PMID:22711986
- CSNK2A1 (casein kinase 2 alpha 1): involved in, IDA PMID:30765518; IDA PMID:31439799
- CYFIP1 (cytoplasmic FMR1 interacting protein 1): involved in, NAS PMID:18805096
- DAPK1 (death associated protein kinase 1): involved in, IDA PMID:18995835
- DAPK3 (death associated protein kinase 3): involved in, IDA PMID:18995835
- DDX3X (DEAD-box helicase 3 X-linked): involved in, IMP PMID:17667941
- DDX6 (DEAD-box helicase 6): involved in, IDA PMID:27342281; EXP PMID:31439631; IBA
- DHFR (dihydrofolate reductase): involved in, IDA (has input DHFR) PMID:8490020
- DHX36 (DEAH-box helicase 36): involved in, IDA PMID:24369427
- EIF2AK2 (eukaryotic translation initiation factor 2 alpha kinase 2): involved in, IMP PMID:12610133; IBA
- EIF2AK3 (eukaryotic translation initiation factor 2 alpha kinase 3): involved in, TAS PMID:12086964; IBA; IEA
- EIF4A3 (eukaryotic translation initiation factor 4A3): involved in, IDA PMID:10523622
- EIF4E (eukaryotic translation initiation factor 4E): involved in, NAS PMID:18805096
- EIF4E2 (eukaryotic translation initiation factor 4E family member 2): acts upstream of or within, IMP PMID:22751931
- EIF4EBP1 (eukaryotic translation initiation factor 4E binding protein 1): involved in, IDA PMID:9453748
- EIF4ENIF1 (eukaryotic translation initiation factor 4E nuclear import factor 1): involved in, IMP PMID:16157702; IDA PMID:24335285; IDA PMID:27342281; EXP PMID:31439631; 1 more
- ENC1 (ectodermal-neural cortex 1): involved in, IDA PMID:19424503
- EPHA4 (EPH receptor A4): involved in, ISS PMID:31439799
- EPRS1 (glutamyl-prolyl-tRNA synthetase 1): involved in, IMP PMID:15479637; IDA PMID:23071094; IEA
- FMR1 (fragile X messenger ribonucleoprotein 1): involved in, IDA PMID:12417522; NAS PMID:18805096; IDA PMID:30765518; IDA PMID:31439799
- GAPDH (glyceraldehyde-3-phosphate dehydrogenase): involved in, IMP PMID:15479637; IDA PMID:23071094
- GIGYF2 (GRB10 interacting GYF protein 2): acts upstream of or within, IMP PMID:22751931 | involved in, EXP PMID:31439631
- GZMB (granzyme B): involved in, IDA PMID:29107333
- HELZ (helicase with zinc finger): involved in, IDA PMID:31570513
- IFRD2 (interferon related developmental regulator 2): involved in, IDA PMID:30355441
- IGF2BP1 (insulin like growth factor 2 mRNA binding protein 1): involved in, IDA PMID:9891060
- IGF2BP2 (insulin like growth factor 2 mRNA binding protein 2): involved in, IEA; ISS PMID:9891060
- IGF2BP3 (insulin like growth factor 2 mRNA binding protein 3): involved in, ISS PMID:9891060
- IGFBP5 (insulin like growth factor binding protein 5): involved in, IDA PMID:15700281
- LARP1 (La ribonucleoprotein 1, translational regulator): involved in, IMP PMID:25940091
- LSM14A (LSM14A mRNA processing body assembly factor): involved in, IMP PMID:29510985
- NANOS1 (nanos C2HC-type zinc finger 1): involved in, IDA PMID:24736845; IBA; IEA
- NANOS2 (nanos C2HC-type zinc finger 2): involved in, IDA PMID:24736845; IBA; IEA
- NANOS3 (nanos C2HC-type zinc finger 3): involved in, IDA PMID:24736845; IBA; IEA
- NUCLEOLIN (nucleolin multifunctional protein): involved in, IMP PMID:16213212
- OTUD6B (OTU deubiquitinase 6B): involved in, IMP PMID:27864334
- PATL2 (PAT1 homolog 2): involved in, ISS; IBA
- PCIF1 (phosphorylated CTD interacting factor 1): involved in, IDA PMID:31279659
- PRG3 (proteoglycan 3, pro eosinophil major basic protein 2): involved in, IDA PMID:10318872
- PRKCH (protein kinase C eta): involved in, IDA PMID:19797084; IMP PMID:34593629
- PUS7 (pseudouridine synthase 7): involved in, IDA PMID:29628141; IMP PMID:35144859
- QKI (QKI, KH domain containing RNA binding): involved in, IDA PMID:31829086; ISS; IEA
- RACK1 (receptor for activated C kinase 1): involved in, ISS
- RBM4 (RNA binding motif protein 4): involved in, IDA PMID:17284590
- RIDA (reactive intermediate imine deaminase A): involved in, ISS; IBA
- RNF139 (ring finger protein 139): involved in, IDA PMID:20068067
- RPL13A (ribosomal protein L13a): involved in, IDA PMID:14567916; IMP PMID:15479637; IDA PMID:23071094; IBA; 1 more
- RPS3 (ribosomal protein S3): involved in, IDA (has input RPS3) PMID:20217897
- SERBP1 (SERPINE1 mRNA binding protein 1): involved in, IDA PMID:36691768; IEA
- SHMT1 (serine hydroxymethyltransferase 1): involved in, IDA (has input SHMT1) PMID:10995219
- SYNCRIP (synaptotagmin binding cytoplasmic RNA interacting protein): involved in, IMP PMID:15479637; IDA PMID:23071094
- TOB1 (transducer of ERBB2, 1): involved in, IDA PMID:23236473
- TRIM71 (tripartite motif containing 71): involved in, IDA PMID:23125361; IEA
- TYMS (thymidylate synthetase): involved in, IDA (has input TYMS) PMID:1924359
- WT1 (WT1 transcription factor): involved in, IDA PMID:7588596
- YBX1 (Y-box binding protein 1): involved in, ISS
- ZAR1 (zygote arrest 1): involved in, ISS; IBA; IEA; ISS PMID:36264786
- ZAR1L (zygote arrest 1 like): involved in, ISS; IBA; IEA
- ZFP36 (ZFP36 zinc finger CCCH-type): involved in, EXP PMID:31439631
- ZNF540 (zinc finger protein 540): involved in, IMP PMID:16815308

Genes annotated directly: involved in, IEA (19):
- XRN1 (5'-3' exoribonuclease 1)
- CELF4 (CUGBP Elav-like family member 4)
- CPEB1 (cytoplasmic polyadenylation element binding protein 1)
- SAMD4B (sterile alpha motif domain containing 4B)
- MIR448 (microRNA 448)
- SAMD4A (sterile alpha motif domain containing 4A)
- IREB2 (iron responsive element binding protein 2)
- ZFP36L1 (ZFP36 like 1 zinc finger CCCH-type)
- FXR1 (FMR1 autosomal homolog 1)
- PURA (purine rich element binding protein A)
- PRKCA (protein kinase C alpha)
- ZFP36L2 (ZFP36 like 2 zinc finger CCCH-type)
- CIRBP (cold inducible RNA binding protein)
- INPP5E (inositol polyphosphate-5-phosphatase E)
- CELF1 (CUGBP Elav-like family member 1)
- ACO1 (aconitase 1)
- RARA (retinoic acid receptor alpha)
- RGS2 (regulator of G protein signaling 2)
- PURB (purine rich element binding protein B)

Genes annotated directly: involved in, ISS; IEA (4):
- GRB7 (growth factor receptor bound protein 7)
- ILF3 (interleukin enhancer binding factor 3)
- LIN28A (lin-28 RNA binding posttranscriptional regulator A)
- TIA1 (TIA1 cytotoxic granule associated RNA binding protein)

Genes annotated directly: involved in, IBA (5):
- CNOT10 (CCR4-NOT transcription complex subunit 10)
- MRPL13 (mitochondrial ribosomal protein L13)
- PAIP2 (poly(A) binding protein interacting protein 2)
- PAIP2B (poly(A) binding protein interacting protein 2B)
- PATL1 (PAT1 homolog 1, processing body mRNA decay factor)

Complexes and other annotated entities (2):
- eIF4E-CYFIP1-FMRP translational repressor complex: involved in, NAS PMID:18805096
- non-protein coding lnc-HLTF-5:1: involved in, IEA

Further genes annotated to more specific terms (125):
- MIR208A (microRNA 208a)
- MIR133B (microRNA 133b)
- MIR1271 (microRNA 1271)
- EIF4G1 (eukaryotic translation initiation factor 4 gamma 1)
- TNRC6B (trinucleotide repeat containing adaptor 6B)
- MIR31 (microRNA 31)
- MIR200C (microRNA 200c)
- MIR103A1 (microRNA 103a-1)
- MIR181D (microRNA 181d)
- MIR98 (microRNA 98)
- TNRC6C (trinucleotide repeat containing adaptor 6C)
- EIF2S1 (eukaryotic translation initiation factor 2 subunit alpha)
- DAP (death associated protein)
- ZNF598 (zinc finger protein 598, E3 ubiquitin ligase)
- EIF4EBP3 (eukaryotic translation initiation factor 4E binding protein 3)
- UNK (unk zinc finger)
- MIR212 (microRNA 212)
- MIR148B (microRNA 148b)
- MIR15B (microRNA 15b)
- EIF2AK1 (eukaryotic translation initiation factor 2 alpha kinase 1)
- EIF3E (eukaryotic translation initiation factor 3 subunit E)
- MIR503 (microRNA 503)
- ATF4 (activating transcription factor 4)
- MIR17 (microRNA 17)
- MIR182 (microRNA 182)
- MIR218-1 (microRNA 218-1)
- MIR29A (microRNA 29a)
- PML (PML nuclear body scaffold)
- MIR146A (microRNA 146a)
- MIR221 (microRNA 221)
- SESN2 (sestrin 2)
- AGO1 (argonaute RISC component 1)
- MIR483 (microRNA 483)
- LIMD1 (LIM domain containing 1)
- MIR29B1 (microRNA 29b-1)
- SRP9 (signal recognition particle 9)
- MIR29C (microRNA 29c)
- SHFL (shiftless antiviral inhibitor of ribosomal frameshifting)
- MIR96 (microRNA 96)
- C8orf88 (chromosome 8 open reading frame 88)
- TNRC6A (trinucleotide repeat containing adaptor 6A)
- EIF2AK4 (eukaryotic translation initiation factor 2 alpha kinase 4)
- MIR132 (microRNA 132)
- MIR28 (microRNA 28)
- MIR181B1 (microRNA 181b-1)
- CPEB4 (cytoplasmic polyadenylation element binding protein 4)
- MIR125B1 (microRNA 125b-1)
- EIF6 (eukaryotic translation initiation factor 6)
- MIR520B (microRNA 520b)
- HTATIP2 (HIV-1 Tat interactive protein 2)
- MIR1-1 (microRNA 1-1)
- MIR101-1 (microRNA 101-1)
- TPR (translocated promoter region, nuclear basket protein)
- MIR345 (microRNA 345)
- MIR26B (microRNA 26b)
- DAPL1 (death associated protein like 1)
- MIR145 (microRNA 145)
- MIR106A (microRNA 106a)
- MIR200B (microRNA 200b)
- MIR100 (microRNA 100)
- MIR210 (microRNA 210)
- MIR379 (microRNA 379)
- ALKBH3 (alkB homolog 3, alpha-ketoglutarate dependent dioxygenase)
- MIR181C (microRNA 181c)
- AGO2 (argonaute RISC catalytic component 2)
- RBM24 (RNA binding motif protein 24)
- MIR6086 (microRNA 6086)
- MIR126 (microRNA 126)
- GIGYF1 (GRB10 interacting GYF protein 1)
- MIRLET7I (microRNA let-7i)
- CPEB2 (cytoplasmic polyadenylation element binding protein 2)
- MIR495 (microRNA 495)
- AGO4 (argonaute RISC component 4)
- DNAJC3 (DnaJ heat shock protein family (Hsp40) member C3)
- PARP16 (poly(ADP-ribose) polymerase family member 16)
- MIR365A (microRNA 365a)
- MIR128-1 (microRNA 128-1)
- MIR590 (microRNA 590)
- MIR659 (microRNA 659)
- MIR144 (microRNA 144)
- MAP3K20 (mitogen-activated protein kinase kinase kinase 20)
- MIR205 (microRNA 205)
- MIR92A1 (microRNA 92a-1)
- MIR204 (microRNA 204)
- SCRIB (scribble planar cell polarity protein)
- MIR10B (microRNA 10b)
- MIR20A (microRNA 20a)
- ANG (angiogenin)
- MIR214 (microRNA 214)
- MIR499A (microRNA 499a)
- MIR520E (microRNA 520e)
- MIR125A (microRNA 125a)
- MIR19B1 (microRNA 19b-1)
- MIR148A (microRNA 148a)
- MIR877 (microRNA 877)
- MIR298 (microRNA 298)
- MALSU1 (mitochondrial assembly of ribosomal large subunit 1)
- MIR138-1 (microRNA 138-1)
- MIR346 (microRNA 346)
- MIR939 (microRNA 939)
- MIR181A2 (microRNA 181a-2)
- MIR299 (microRNA 299)
- MIR135B (microRNA 135b)
- MIR16-1 (microRNA 16-1)
- MIR24-1 (microRNA 24-1)
- MIR134 (microRNA 134)
- NMNAT2 (nicotinamide nucleotide adenylyltransferase 2)
- MIR27A (microRNA 27a)
- EIF4EBP2 (eukaryotic translation initiation factor 4E binding protein 2)
- HHEX (hematopoietically expressed homeobox)
- MIRLET7A1 (microRNA let-7a-1)
- MIR520C (microRNA 520c)
- HABP4 (hyaluronan binding protein 4)
- MIR107 (microRNA 107)
- MIR15A (microRNA 15a)
- MIR9-1 (microRNA 9-1)
- WTIP (WT1 interacting protein)
- MIR21 (microRNA 21)
- MIR141 (microRNA 141)
- MIR378A (microRNA 378a)
- AJUBA (ajuba LIM protein)
- MIR106B (microRNA 106b)
- MIR874 (microRNA 874)
- AGO3 (argonaute RISC catalytic component 3)
- MIR27B (microRNA 27b)

Identifier: GO:0017148
Synonyms: down regulation of protein biosynthetic process; down-regulation of protein biosynthetic process; downregulation of protein biosynthetic process; negative regulation of protein anabolism; negative regulation of protein biosynthesis; negative regulation of protein biosynthetic process
Parent terms: is a regulation of translation; is a negative regulation of gene expression; is a negative regulation of protein metabolic process
Regulates: negatively regulates translation
Child terms with annotated genes: negative regulation of translation in response to stress (7); miRNA-mediated gene silencing by inhibition of translation (99); negative regulation of translational elongation (6); negative regulation of translational initiation (28); negative regulation of mitochondrial translation (1); negative regulation of cytoplasmic translation (16)
